# nucleoside diphosphate catabolic process

Organism: Rattus norvegicus
Source: Gene Ontology annotations
Aspect: biological process
Evidence codes: IBA biological aspect of ancestor; ISO sequence orthology

The chemical reactions and pathways resulting in the breakdown of a nucleoside diphosphate, a compound consisting of a nucleobase linked to a deoxyribose or ribose sugar esterified with diphosphate on the sugar.

Genes annotated directly (4):
- Entpd1 (ectonucleoside triphosphate diphosphohydrolase 1): involved in, IBA
- Entpd2 (ectonucleoside triphosphate diphosphohydrolase 2): involved in, IBA
- Entpd3 (ectonucleoside triphosphate diphosphohydrolase 3): acts upstream of or within, ISO
- Entpd8 (ectonucleoside triphosphate diphosphohydrolase 8): involved in, IBA

Further genes annotated to more specific terms (75):
- LOC134480667 (glyceraldehyde-3-phosphate dehydrogenase-like)
- Eno4 (enolase 4)
- Mir100hgl (Mir100 Mirlet7a-2 Mir125b-1 cluster host gene like)
- Entpd6 (ectonucleoside triphosphate diphosphohydrolase 6)
- Pfkl (phosphofructokinase, liver type)
- Aldoc (aldolase, fructose-bisphosphate C)
- Galk1 (galactokinase 1)
- Eno3 (enolase 3)
- Nudt5 (nudix hydrolase 5)
- LOC246267 (resection-induced TPI (rs11))
- Enpp1 (ectonucleotide pyrophosphatase/phosphodiesterase 1)
- Pgk2 (phosphoglycerate kinase 2)
- Entpd4 (ectonucleoside triphosphate diphosphohydrolase 4)
- Mfsd8 (major facilitator superfamily domain containing 8)
- ENSRNOG00000066746
- Pfkp (phosphofructokinase, platelet)
- Foxk2 (forkhead box K2)
- Gapdhl3 (glyceraldehyde-3-phosphate dehydrogenase like 3)
- LOC134481589 (glyceraldehyde-3-phosphate dehydrogenase-like)
- Aldob (aldolase, fructose-bisphosphate B)
- Nudt9 (nudix hydrolase 9)
- Hkdc1 (hexokinase domain containing 1)
- Tpi1l2 (triosephosphate isomerase 1 like 2)
- Gck (glucokinase)
- Pgam2 (phosphoglycerate mutase 2)
- Ucp2 (uncoupling protein 2)
- Tpi1l1 (triosephosphate isomerase 1 like 1)
- Pfkfb2 (6-phosphofructo-2-kinase/fructose-2,6-biphosphatase 2)
- Nt5e (5' nucleotidase, ecto)
- Pgk1l1 (phosphoglycerate kinase 1 like 1)
- Gapdh (glyceraldehyde-3-phosphate dehydrogenase)
- Ampd3 (adenosine monophosphate deaminase 3)
- Pfkfb1 (6-phosphofructo-2-kinase/fructose-2,6-biphosphatase 1)
- LOC120101714 (glyceraldehyde-3-phosphate dehydrogenase-like)
- LOC120096209 (glyceraldehyde-3-phosphate dehydrogenase-like)
- Pgk1 (phosphoglycerate kinase 1)
- Hk2 (hexokinase 2)
- Fkrp (fukutin related protein)
- Aldoart2 (aldolase 1 A, retrogene 2)
- LOC134480898 (glyceraldehyde-3-phosphate dehydrogenase-like)
- Pfkfb3 (6-phosphofructo-2-kinase/fructose-2,6-biphosphatase 3)
- AC110981.1
- Bpgm (bisphosphoglycerate mutase)
- Bcl2l13 (Bcl2-like 13)
- ENSRNOG00000063421
- Eno1 (enolase 1)
- Pgam1 (phosphoglycerate mutase 1)
- Fabp1 (fatty acid binding protein 1)
- Pfkfb4 (6-phosphofructo-2-kinase/fructose-2,6-biphosphatase 4)
- Pfkm (phosphofructokinase, muscle)
- Foxk1 (forkhead box K1)
- Mttp (microsomal triglyceride transfer protein)
- Pkml1 (pyruvate kinase M1/2 like 1)
- Aldoa (aldolase, fructose-bisphosphate A)
- Pkm (pyruvate kinase M1/2)
- LOC108352348
- Entpd5 (ectonucleoside triphosphate diphosphohydrolase 5)
- LOC134483923 (glyceraldehyde-3-phosphate dehydrogenase-like)
- Hk3 (hexokinase 3)
- Lipa (lipase A, lysosomal acid type)
- Gapdhl10 (glyceraldehyde-3-phosphate dehydrogenase like 10)
- Hk1 (hexokinase 1)
- AABR07071101.1
- Hspa12a (heat shock protein family A (Hsp70) member 12A)
- Eno2 (enolase 2)
- Galt (galactose-1-phosphate uridylyltransferase)
- Adpgk (ADP-dependent glucokinase)
- Tpi1 (triosephosphate isomerase 1)
- Col6a1 (collagen type VI alpha 1 chain)
- Pklr (pyruvate kinase L/R)
- Gapdhs (glyceraldehyde-3-phosphate dehydrogenase, spermatogenic)
- Nudt18 (nudix hydrolase 18)
- Gapdhl2 (glyceraldehyde-3-phosphate dehydrogenase like 2)
- Gpi (glucose-6-phosphate isomerase)
- AABR07028748.1

Identifier: GO:0009134
Synonyms: nucleoside diphosphate breakdown; nucleoside diphosphate catabolism; nucleoside diphosphate degradation
Parent terms: is a nucleoside diphosphate metabolic process; is a nucleoside phosphate catabolic process
Child terms with annotated genes: purine nucleoside diphosphate catabolic process (74); pyrimidine nucleoside diphosphate catabolic process (3); ribonucleoside diphosphate catabolic process (79)
